Phenotype: Macrodontia
Species: Homo sapiens
Database: Human Phenotype Ontology gene annotations
Description: Increased size of the teeth, which can be defined as a mesiodistal tooth diameter (width) more than 2 SD above mean for age. Alternatively, an apparently increased maximum width of the tooth.
Identifier: HP:0001572
Synonyms: Increased size of tooth; Increased width of tooth; Large tooth; Megalodontia
Parent terms: is a Abnormal dental morphology
Child terms with annotated genes: Incisor macrodontia (17)

Genes with this phenotype in their diseases (21):
- GTF3C3 (general transcription factor IIIC subunit 3): neurodevelopmental disorder with dysmorphic facies, brain anomalies, and seizures (OMIM:621201, 1/12)
- NECTIN1 (nectin cell adhesion molecule 1): Isolated cleft lip (ORPHA:199302, occasional)
- PIK3CA (phosphatidylinositol-4,5-bisphosphate 3-kinase catalytic subunit alpha): Congenital infiltrating lipomatosis of the face (ORPHA:583097, occasional)
- MBD5 (methyl-CpG binding domain protein 5): 2q23.1 microdeletion syndrome (ORPHA:228402, occasional)
- KDM6B (lysine demethylase 6B): neurodevelopmental disorder with coarse facies and mild distal skeletal abnormalities (OMIM:618505, 1/1)
- DHX37 (DEAH-box helicase 37): neurodevelopmental disorder with brain anomalies and with or without vertebral or cardiac anomalies (OMIM:618731, 1/5)
- CDK10 (cyclin dependent kinase 10): Al Kaissi syndrome (OMIM:617694, 2/9)
- BRCA1 (BRCA1 DNA repair associated): Fanconi anemia, complementation group S (OMIM:617883)
- PPFIA3 (PPFI scaffold protein A3): PPFIA3-related neurodevelopmental disorder (OMIM:621122, 1/1)
- MSX1 (msh homeobox 1): Isolated cleft lip (ORPHA:199302, occasional)
- VPS13B (vacuolar protein sorting 13 homolog B): Cohen syndrome (ORPHA:193, frequent)
- IRF6 (interferon regulatory factor 6): Isolated cleft lip (ORPHA:199302, occasional)
- TAF11 (TATA-box binding protein associated factor 11): Isolated cleft lip (ORPHA:199302, occasional)
- ASCC3 (activating signal cointegrator 1 complex subunit 3): intellectual developmental disorder, autosomal recessive 81 (OMIM:620700, 3/9)
- VPS51 (VPS51 subunit of GARP complex): pontocerebellar hypoplasia, type 13 (OMIM:618606)
- RNU2-2 (RNA, U2 small nuclear 2): developmental and epileptic encephalopathy 119 (OMIM:621304, 2/2)
- MGAT2 (alpha-1,6-mannosyl-glycoprotein 2-beta-N-acetylglucosaminyltransferase): MGAT2-congenital disorder of glycosylation (OMIM:212066, 2/3)
- PQBP1 (polyglutamine binding protein 1): Renpenning syndrome (OMIM:309500, 1/9)
- SMOC1 (SPARC related modular calcium binding 1): Microphthalmia with limb anomalies (ORPHA:1106, occasional)
- ANKRD11 (ankyrin repeat domain 11): KBG syndrome (ORPHA:2332, frequent); KBG syndrome (OMIM:148050, 6/6)
- TP63 (tumor protein p63): Isolated cleft lip (ORPHA:199302, occasional)

Further genes annotated to more specific terms (16):
ABCC9 ATP6V1B2 BRD4 BRF1 CACNA1I COL11A1 CTCF FARS2 GJA1 GRIA3 KCNK9 KCNMA1 MAU2 PACS2 PURA TBC1D24
